# plant

Organism: Homo sapiens
Source: Harmonizome dataset TISSUES Experimental Tissue Protein Expression Evidence Scores
Set type: tissue
Association: protein-tissue associations by integrating evidence from experimental studies
Measurement: association by data aggregation

Any of a kingdom (Plantae) of living things typically lacking locomotive movement or obvious nervous or sensory organs and possessing cellulose cell walls. (BRENDA Tissue and Enzyme Source Ontology, BTO_0001481)

Genes (109):
- TMSB4XP8 (TMSB4X pseudogene 8)
- TMSB4X (thymosin beta 4 X-linked)
- SERPINE2 (serpin family E member 2)
- RTN4 (reticulon 4)
- PGAM4 (phosphoglycerate mutase family member 4)
- PTX3 (pentraxin 3)
- RPL39 (ribosomal protein L39)
- RPS15A (ribosomal protein S15a)
- NPM1 (nucleophosmin 1)
- RPL41 (ribosomal protein L41)
- LDHA (lactate dehydrogenase A)
- RPL36A (ribosomal protein L36a)
- EEF2 (eukaryotic translation elongation factor 2)
- SERPINE1 (serpin family E member 1)
- CCL2 (C-C motif chemokine ligand 2)
- RPL34 (ribosomal protein L34)
- RPL32 (ribosomal protein L32)
- RPL30 (ribosomal protein L30)
- POSTN (periostin)
- TGFBI (transforming growth factor beta induced)
- RPL27A (ribosomal protein L27a)
- PGAM1 (phosphoglycerate mutase 1)
- EML6 (EMAP like 6)
- RPLP1 (ribosomal protein lateral stalk subunit P1)
- RPLP0 (ribosomal protein lateral stalk subunit P0)
- NUP210L (nucleoporin 210 like)
- CCN2 (cellular communication network factor 2)
- RPS13 (ribosomal protein S13)
- RPS11 (ribosomal protein S11)
- RPS16 (ribosomal protein S16)
- HSPA8 (heat shock protein family A (Hsp70) member 8)
- RPS7 (ribosomal protein S7)
- RPS6 (ribosomal protein S6)
- RPS5 (ribosomal protein S5)
- RPS9 (ribosomal protein S9)
- RPS8 (ribosomal protein S8)
- RPL28 (ribosomal protein L28)
- RPL24 (ribosomal protein L24)
- RPL27 (ribosomal protein L27)
- RPL23 (ribosomal protein L23)
- COL3A1 (collagen type III alpha 1 chain)
- HSPA5 (heat shock protein family A (Hsp70) member 5)
- RPS27A (ribosomal protein S27a)
- RPS15 (ribosomal protein S15)
- RPS19 (ribosomal protein S19)
- RPS18 (ribosomal protein S18)
- SNX22 (sorting nexin 22)
- VIM (vimentin)
- COL1A1 (collagen type I alpha 1 chain)
- RPS26P6 (ribosomal protein S26 pseudogene 6)
- RPL17 (ribosomal protein L17)
- RPL11 (ribosomal protein L11)
- PLEKHA7 (pleckstrin homology domain containing A7)
- SRPX (sushi repeat containing protein X-linked)
- TPT1 (tumor protein, translationally-controlled 1)
- CALM2 (calmodulin 2)
- RPS28 (ribosomal protein S28)
- RPS29 (ribosomal protein S29)
- SNX32 (sorting nexin 32)
- CKAP4 (cytoskeleton associated protein 4)
- OAZ1 (ornithine decarboxylase antizyme 1)
- RPL8 (ribosomal protein L8)
- RPL9 (ribosomal protein L9)
- RPL6 (ribosomal protein L6)
- RPL4 (ribosomal protein L4)
- RPL5 (ribosomal protein L5)
- RACK1 (receptor for activated C kinase 1)
- RPS23 (ribosomal protein S23)
- RPS25 (ribosomal protein S25)
- RPS24 (ribosomal protein S24)
- ENO1 (enolase 1)
- RPL17P9 (ribosomal protein L17 pseudogene 9)
- RPL18A (ribosomal protein L18a)
- MGP (matrix Gla protein)
- TIMP1 (TIMP metallopeptidase inhibitor 1)
- TUBA1A (tubulin alpha 1a)
- YBX1 (Y-box binding protein 1)
- UBA52 (ubiquitin A-52 residue ribosomal protein fusion product 1)
- COL1A2 (collagen type I alpha 2 chain)
- RPL37A (ribosomal protein L37a)
- RPS26 (ribosomal protein S26)
- FTH1 (ferritin heavy chain 1)
- S100A11 (S100 calcium binding protein A11)
- RHOA (ras homolog family member A)
- RBFOX2 (RNA binding fox-1 homolog 2)
- RPL37 (ribosomal protein L37)
- P4HB (prolyl 4-hydroxylase subunit beta)
- MYL6 (myosin light chain 6)
- LGALS1 (galectin 1)
- FN1 (fibronectin 1)
- EIF1 (eukaryotic translation initiation factor 1)
- RPS3A (ribosomal protein S3A)
- KIF23 (kinesin family member 23)
- CD63 (CD63 molecule)
- SPARC (secreted protein acidic and cysteine rich)
- EFEMP1 (EGF-like fibulin extracellular matrix protein 1)
- ANXA5 (annexin A5)
- S100A10 (S100 calcium binding protein A10)
- B2M (beta-2-microglobulin)
- IGFBP7 (insulin like growth factor binding protein 7)
- H2AZ1 (H2A.Z variant histone 1)
- TMSB10 (thymosin beta 10)
- MYL12A (myosin light chain 12A)
- MMP1 (matrix metallopeptidase 1)
- FSTL1 (follistatin like 1)
- UBB (ubiquitin B)
- UBC (ubiquitin C)
- ANXA1 (annexin A1)
- MYL6B (myosin light chain 6B)
